Organism: Homo sapiens
Source: Rat Genome Database disease ontology annotations
Evidence codes: IAGP association of genotype and phenotype

Genes annotated directly (1):
- GOSR2 (golgi SNAP receptor complex member 2): IAGP from OMIM

Disease: MUSCULAR DYSTROPHY, CONGENITAL, WITH OR WITHOUT SEIZURES
This disease is an autosomal recessive disorder characterized by severe muscle hypotonia apparent from birth, as well as developmental delay. Laboratory studies show increased serum creatine kinase and muscle biopsy shows nonspecific dystrophic features.
Identifier: DOID:9003754
Synonyms: MYOS
Parent terms: is a congenital muscular dystrophy
